# PACERR (PTGS2 antisense NFKB1 complex-mediated expression regulator RNA)

Organism: Homo sapiens
Source: LncTarD

Positively regulated targets (1):
- PTGS2 (prostaglandin-endoperoxide synthase 2): Osteosarcoma, cell proliferation(+);cell invasion(+); PMID 26476537

Negatively regulated targets (1):
- HOTAIR (HOX transcript antisense RNA): Osteoarthritis, apoptosis process(+); PMID 31113870
